adult fruitless vMS17 neuron
Drosophila melanogaster, Alliance of Genome Resources curated wild-type expression

Adult fruitless neuron with its cell body located in the ventral mesothoracic neuromere (Lillvis et al., 2024). It has arbors ipsilaterally in three thoracic neuromeres and contralateral arbors in the mesothoracic neuromere (Lillvis et al., 2024). There is one of these cells on each side (Lillvis et al., 2024). It is dopaminergic and serotonergic (Lillvis et al., 2024). It is the mesothoracic IN27X002 neuron (Sturner et al., 2025; Takemura et al., 2024; Marin et al., 2024).

Identifier: FBbt:00053052
Synonyms: fru-vMS17
Parent terms: is a fruitless expressing neuron; is a adult dopaminergic mesothoracic neuron; is a adult serotonergic T2 neuron; is a adult IN27X002 neuron

Genes expressed here (1):
- fru (fruitless): (adult stage, in situ reporter) PMID:38295797
